Organism: Caenorhabditis elegans
Source: Gene Ontology annotations
Aspect: cellular component
Evidence codes: IEA electronic annotation

Genes annotated directly: part of, IEA (4):
- polg-1
- rev-3
- C25F9.2
- pola-1

Further genes annotated to more specific terms (12):
- div-1
- pold-1
- pold-2
- pole-1
- pole-2
- pole-3
- pole-4 (Transcription factor CBF/NF-Y/archaeal histone domain-containing protein)
- pri-1 (DNA primase small subunit)
- pri-2 (DNA primase large subunit)
- R04F11.3
- T24C4.5 (DNA primase)
- twnk-1 (SF4 helicase domain-containing protein)

GO term: DNA polymerase complex
A protein complex that possesses DNA polymerase activity and is involved in template directed synthesis of DNA.
Identifier: GO:0042575
Parent terms: is a transferase complex, transferring phosphorus-containing groups; is a intracellular protein-containing complex
Child terms with annotated genes: alpha DNA polymerase:primase complex (5); gamma DNA polymerase complex (1); epsilon DNA polymerase complex (4); zeta DNA polymerase complex (1); delta DNA polymerase complex (3)
